Organism: Homo sapiens
Source: Harmonizome dataset GO Biological Process Annotations 2023
Set type: biological process
Association: gene-biological process associations from curated gene annotations
Measurement: association by literature curation

Genes (53):
- ADGRA2 (adhesion G protein-coupled receptor A2)
- AKT1 (AKT serine/threonine kinase 1)
- ANXA2 (annexin A2)
- ASCL1 (achaete-scute family bHLH transcription factor 1)
- ASCL2 (achaete-scute family bHLH transcription factor 2)
- BHLHE40 (basic helix-loop-helix family member e40)
- BHLHE41 (basic helix-loop-helix family member e41)
- BMAL1 (basic helix-loop-helix ARNT like 1)
- BRD1 (bromodomain containing 1)
- BRPF1 (bromodomain and PHD finger containing 1)
- BRPF3 (bromodomain and PHD finger containing 3)
- CLOCK (clock circadian regulator)
- CTNNB1 (catenin beta 1)
- CX3CL1 (C-X3-C motif chemokine ligand 1)
- CX3CR1 (C-X3-C motif chemokine receptor 1)
- DLL1 (delta like canonical Notch ligand 1)
- DOCK7 (dedicator of cytokinesis 7)
- FBXO22 (F-box protein 22)
- FXR1 (FMR1 autosomal homolog 1)
- GFI1B (growth factor independent 1B transcriptional repressor)
- GRN (granulin precursor)
- HDAC9 (histone deacetylase 9)
- HELT (helt bHLH transcription factor)
- HES1 (hes family bHLH transcription factor 1)
- HES2 (hes family bHLH transcription factor 2)
- HES3 (hes family bHLH transcription factor 3)
- HES5 (hes family bHLH transcription factor 5)
- HES6 (hes family bHLH transcription factor 6)
- HES7 (hes family bHLH transcription factor 7)
- HEY1 (hes related family bHLH transcription factor with YRPW motif 1)
- HEY2 (hes related family bHLH transcription factor with YRPW motif 2)
- HEYL (hes related family bHLH transcription factor with YRPW motif like)
- HLTF (helicase like transcription factor)
- HMGB2 (high mobility group box 2)
- HOXA11 (homeobox A11)
- IL1B (interleukin 1 beta)
- ING5 (inhibitor of growth family member 5)
- INS (insulin)
- KAT6A (lysine acetyltransferase 6A)
- KAT6B (lysine acetyltransferase 6B)
- LEF1 (lymphoid enhancer binding factor 1)
- MEAF6 (MYST/Esa1 associated factor 6)
- MYSM1 (Myb like, SWIRM and MPN domains 1)
- PER2 (period circadian regulator 2)
- PRUNE1 (prune exopolyphosphatase 1)
- PTN (pleiotrophin)
- RHEBP1 (RHEB pseudogene 1)
- RPS19 (ribosomal protein S19)
- S100A10 (S100 calcium binding protein A10)
- SLAMF8 (SLAM family member 8)
- WNT3 (Wnt family member 3)
- YAP1 (Yes1 associated transcriptional regulator)
- YTHDF2 (YTH N6-methyladenosine RNA binding protein F2)

Gene set: regulation of cell development
Any process that modulates the rate, frequency or extent of the progression of the cell over time, from its formation to the mature structure. Cell development does not include the steps involved in committing a cell to a specific fate. (Gene Ontology, GO_0060284)
Link: http://amigo.geneontology.org/amigo/term/GO_0060284
